Organism: Xenopus tropicalis
Source: Alliance of Genome Resources disease annotations
Further genes annotated only to more specific terms: 319
Evidence codes: IEA electronic annotation

Associated genes (70):
- abat (4-aminobutyrate aminotransferase): marker via orthology, IEA based on Abat (Rno)
- abcc9 (ATP binding cassette subfamily C member 9): marker via orthology, IEA based on Abcc9 (Rno)
- adcyap1 (adenylate cyclase activating polypeptide 1 (pituitary)): implicated via orthology, IEA based on Adcyap1 (Rno)
- bad (BCL2 associated agonist of cell death): implicated via orthology, IEA based on Bad (Rno)
- bdnf (brain-derived neurotrophic factor): implicated via orthology, IEA based on BDNF (Hsa)
- becn1 (beclin 1, autophagy related): marker via orthology, IEA based on Becn1 (Rno)
- casp3.2 (caspase 3, gene 2): implicated via orthology, IEA based on Casp3 (Rno)
- casp9 (caspase 9): marker via orthology, IEA based on Casp9 (Rno)
- cnr1 (cannabinoid receptor 1 (brain)): implicated via orthology, IEA based on Cnr1 (Rno)
- comt (catechol-O-methyltransferase): implicated via orthology, IEA based on Comt (Rno)
- comt.2 (catechol-O-methyltransferase gene 2): implicated via orthology, IEA based on Comt (Rno)
- drd2 (dopamine receptor D2): implicated via orthology, IEA based on Drd2 (Rno)
- egfr (epidermal growth factor receptor): marker via orthology, IEA based on Egfr (Rno)
- esr1 (estrogen receptor 1): implicated via orthology, IEA based on Esr1 (Rno)
- fgf2 (fibroblast growth factor 2): implicated via orthology, IEA based on FGF2 (Hsa)
- fkbp1a (FKBP prolyl isomerase 1A): marker via orthology, IEA based on Fkbp1a (Rno)
- gch1 (GTP cyclohydrolase 1): implicated via orthology, IEA based on GCH1 (Hsa), Gch1 (Rno)
- gdnf (glial cell derived neurotrophic factor): implicated via orthology, IEA based on GDNF (Hsa), Gdnf (Rno) | marker via orthology, IEA based on Gdnf (Rno)
- gfra1 (GDNF family receptor alpha 1): marker via orthology, IEA based on Gfra1 (Rno)
- gfra2 (GDNF family receptor alpha 2): marker via orthology, IEA based on Gfra2 (Rno)
- gja1 (gap junction protein alpha 1): implicated via orthology, IEA based on Gja1 (Rno)
- gsk3a (glycogen synthase kinase 3 alpha): marker via orthology, IEA based on Gsk3a (Rno)
- gsr (glutathione reductase): marker via orthology, IEA based on Gsr (Rno)
- hmox1 (heme oxygenase 1): marker via orthology, IEA based on Hmox1 (Rno)
- hsp70 (heat shock 70kDa protein): implicated via orthology, IEA based on HSPA1A (Hsa)
- hspa1b (heat shock protein family A (Hsp70) member 1B): implicated via orthology, IEA based on HSPA1A (Hsa)
- hspa1l (heat shock protein family A (Hsp70) member 1 like): implicated via orthology, IEA based on HSPA1A (Hsa)
- hspa9 (heat shock protein family A (Hsp70) member 9): marker via orthology, IEA based on Hspa9 (Rno)
- il1b (interleukin 1 beta): implicated via orthology, IEA based on Il1b (Rno)
- ireb2 (iron responsive element binding protein 2): marker via orthology, IEA based on IREB2 (Hsa), Ireb2 (Rno)
- kcnj11 (potassium inwardly rectifying channel subfamily J member 11): marker via orthology, IEA based on Kcnj11 (Rno)
- kcnj8 (potassium inwardly rectifying channel subfamily J member 8): marker via orthology, IEA based on Kcnj8 (Rno)
- LOC100135405 (uncharacterized LOC100135405): implicated via orthology, IEA based on Comt (Rno)
- LOC100489735 (matrix metalloproteinase-18): marker via orthology, IEA based on Mmp3 (Rno)
- LOC100491214 (matrix metalloproteinase-18): marker via orthology, IEA based on Mmp3 (Rno)
- LOC100491547 (matrix metalloproteinase-18): marker via orthology, IEA based on Mmp3 (Rno)
- LOC101731116: marker via orthology, IEA based on Rgs9 (Rno)
- LOC105946938 (interleukin-1 beta-like): implicated via orthology, IEA based on Il1b (Rno)
- lrrk2 (leucine-rich repeat kinase 2): implicated via orthology, IEA based on LRRK2 (Hsa)
- lyn (LYN proto-oncogene, Src family tyrosine kinase): marker via orthology, IEA based on Lyn (Rno)
- manf (mesencephalic astrocyte-derived neurotrophic factor): implicated via orthology, IEA based on MANF (Hsa)
- mapk8 (mitogen-activated protein kinase 8): implicated via orthology, IEA based on Mapk8 (Rno)
- mapt (microtubule associated protein tau): implicated via orthology, IEA based on Mapt (Rno)
- mettl3 (methyltransferase 3, N6-adenosine-methyltransferase complex catalytic subunit): implicated via orthology, IEA based on Mettl3 (Mmu)
- ndufs3 (NADH:ubiquinone oxidoreductase core subunit S3): marker via orthology, IEA based on Ndufs3 (Rno)
- nfkb2 (nuclear factor of kappa light polypeptide gene enhancer in B-cells 2): implicated via orthology, IEA based on Nfkb2 (Rno)
- ngf (nerve growth factor): marker via orthology, IEA based on Ngf (Rno)
- ngfr (nerve growth factor receptor): marker via orthology, IEA based on Ngfr (Rno)
- nos1 (nitric oxide synthase 1): marker via orthology, IEA based on Nos1 (Rno)
- nr4a2 (nuclear receptor subfamily 4 group A member 2): marker via orthology, IEA based on Nr4a2 (Rno)
- ntrk1 (neurotrophic receptor tyrosine kinase 1): implicated via orthology, IEA based on Ntrk1 (Rno)
- ntrk2 (neurotrophic receptor tyrosine kinase 2): implicated via orthology, IEA based on Ntrk2 (Rno)
- park7 (parkinson protein 7): implicated via orthology, IEA based on PARK7 (Hsa), Park7 (Rno) | marker via orthology, IEA based on Park7 (Rno)
- pde1b (phosphodiesterase 1B): marker via orthology, IEA based on Pde1b (Rno)
- pdyn (prodynorphin): marker via orthology, IEA based on Pdyn (Rno)
- ptgs2 (prostaglandin-endoperoxide synthase 2): implicated via orthology, IEA based on Ptgs2 (Rno)
- rela (RELA proto-oncogene, NF-kB subunit): implicated via orthology, IEA based on Rela (Rno)
- ret (ret proto-oncogene): marker via orthology, IEA based on Ret (Rno)
- shh (sonic hedgehog): implicated via orthology, IEA based on Shh (Rno)
- slc11a2 (solute carrier family 11 member 2): implicated via orthology, IEA based on Slc11a2 (Rno)
- slc17a8 (solute carrier family 17 (vesicular glutamate transporter), member 8): marker via orthology, IEA based on Slc17a8 (Rno)
- slc6a3 (solute carrier family 6 (neurotransmitter transporter), member 3): marker via orthology, IEA based on Slc6a3 (Rno)
- slc6a4 (solute carrier family 6 (neurotransmitter transporter), member 4): marker via orthology, IEA based on Slc6a4 (Rno)
- src (SRC proto-oncogene, non-receptor tyrosine kinase): implicated via orthology, IEA based on Src (Rno)
- th (tyrosine hydroxylase): implicated via orthology, IEA based on TH (Hsa) | marker via orthology, IEA based on Th (Rno)
- ucn (urocortin): implicated via orthology, IEA based on Ucn (Rno)
- uqcrc1 (ubiquinol-cytochrome c reductase core protein 1): implicated via orthology, IEA based on UQCRC1 (Hsa)
- vdac1 (voltage-dependent anion channel 1): marker via orthology, IEA based on VDAC1 (Hsa)
- vhl (von Hippel-Lindau tumor suppressor): implicated via orthology, IEA based on Vhl (Rno)
- vip (vasoactive intestinal peptide): implicated via orthology, IEA based on Vip (Rno)

Disease: Parkinsonism
A movement disorder that is characterized by disturbances of balance, gait and posture.
Identifier: DOID:0080855
Synonyms: autosomal dominant juvenile Parkinson disease; autosomal dominant juvenile parkinsonism; Autosomal Recessive Juvenile Parkinson Disease; Autosomal Recesssive Juvenile Parkinsonism; Chromosome 6 Linked Autosomal Recessive Parkinsonism; EPDF
Parent terms: is a movement disease; is a basal ganglia disease
Child terms with annotated genes: Perry syndrome (2); X-linked female-restricted neurodegenerative disorder with Parkinsonism and cognitive impairment (1); X-linked parkinsonism-spasticity syndrome (1); Lewy body dementia (22); secondary Parkinson disease (1); Parkinson's disease (334)
